# axon development (GO:0061564)

Organism: Caenorhabditis elegans
Source: WormEnrichr library GO Biological Process GeneRIF Predicted zscore
Set type: genes predicted for the term from their co-expression with genes already linked to it

Genes (200):
aat-3, acy-1, aex-3, agr-1, ajm-1, alg-1, apa-2, apl-1, atgp-1, attf-4, B0198.3, bam-2, bug-1, C02B10.3, C11E4.6, C29H12.6, C35E7.4, cbp-1, ccb-1, cdh-1, cdh-3, cdh-9, ceh-6, cest-19, cfi-1,
chd-7, che-12, che-3, chts-1, cpna-5, crb-1, ctbp-1, cutl-26, daf-19, daf-3, ddr-1, ddr-2, dep-1, dgk-1, din-1, dip-2, dlg-1, dpy-21, dys-1, egl-10, egl-19, egl-2, egl-30, ephx-1, exc-7,
F10E7.9, F10G8.8, F11D5.1, F25F8.1, F26F12.3, F28E10.1, F32B5.7, F33G12.6, F46H5.4, F47G4.4, F54C8.6, F54E4.3, fln-2, fmi-1, fmil-1, frm-3, gbb-1, gfrl-1, gogo-1, gpa-7, gpb-1, grdn-1, H10E21.5, H11E01.3, hda-4,
hif-1, hlb-1, hlh-30, hst-3.2, igcm-1, inx-1, jac-1, jip-1, jmjd-3.1, jnk-1, jph-1, K05F1.6, K09F5.6, klc-2, kpc-1, lad-2, ldb-1, let-526, lev-10, lin-14, lin-17, lin-59, lrch-1, lrk-1, mab-20,
madd-2, magi-1, mapk-15, max-1, mig-10, mig-15, mig-38, mig-39, miz-1, mpz-1, myrf-2, nab-1, ncam-1, ncx-3, nep-21, nlr-1, nrx-1, nsy-1, olrn-1, pitp-1, plc-1, plx-2, ptp-1, ptp-3, qui-1,
R03H10.2, rga-9, rgs-6, rhgf-1, rig-1, rig-3, rpm-1, rrc-1, rsf-1, sad-1, sax-3, scd-1, set-19, shn-1, slo-1, sma-9, spc-1, spv-1, sup-37, syd-1, syd-2, syd-9, syg-1, syg-2, T28D6.4,
tag-278, ten-1, tln-1, toca-1, toe-4, tol-1, tpa-1, ttx-1, ttyh-1, tub-2, twk-2, unc-1, unc-10, unc-103, unc-13, unc-14, unc-16, unc-18, unc-2, unc-33, unc-36, unc-41, unc-44, unc-5, unc-51,
unc-53, unc-6, unc-70, unc-73, unc-79, unc-80, unc-83, unc-9, vab-3, W03G11.4, W06H8.6, wdfy-3, Y39G10AR.11, Y43F8C.3, Y54G2A.26, Y64G10A.7, Y67D8C.9, Y73F8A.5, Y97E10AR.1, zag-1, zfh-2, zfp-1, ZK265.7, ZK287.1, zoo-1
